# maintenance of protein location (GO:0045185)

Organism: Drosophila melanogaster
Source: FlyEnrichr library GO Biological Process GeneRIF Predicted zscore
Set type: genes predicted for the term from their co-expression with genes already linked to it

Genes (42):
ac ana1 asl aurB borr Brd Bub3 Cdc6 Cep135 Cks30A CSN8 Dcp-1 Doc1 Dref E(spl)m8-HLH eff HDAC1 His2Av HmgD holn1 HP4 HtrA2 Kdm4A Kebab Klp67A
mei-S332 MRG15 neb neur Nlp pont rept sala san Smn Spc25 Su(H) Su(var)205 Su(var)3-9 sub tant ZIPIC
